# TIE1 (tyrosine kinase with immunoglobulin like and EGF like domains 1)

Organism: Homo sapiens
Source: KEA3, BioGRID 2021 library
Content: binding partners from BioGRID

Interacting proteins (15):
- ANGPT1 (angiopoietin 1)
- ANGPT4 (angiopoietin 4)
- EZR (ezrin)
- HNRNPF (heterogeneous nuclear ribonucleoprotein F)
- HSP90AA1 (heat shock protein 90 alpha family class A member 1)
- KRT40 (keratin 40)
- KRTAP10-8 (keratin associated protein 10-8)
- MDFI (MyoD family inhibitor)
- MTMR14 (myotubularin related protein 14)
- MYC (MYC proto-oncogene, bHLH transcription factor)
- PSG5 (pregnancy specific beta-1-glycoprotein 5)
- RBPMS (RNA binding protein, mRNA processing factor)
- TEK (TEK receptor tyrosine kinase)
- TRIP6 (thyroid hormone receptor interactor 6)
- ZRANB1 (zinc finger RANBP2-type containing 1)
